PMC10070108-jciinsight-8-163763-s221.xlsx-15min PTK-Kinase Name PTK2B
Homo sapiens, Enrichr library Rummagene kinases

Study: PMC10070108
Set type: gene sets mined from supplementary tables of open-access papers
Resource: https://rummagene.com/

Genes (35):
- ALK (ALK receptor tyrosine kinase)
- BLK (BLK proto-oncogene, Src family tyrosine kinase)
- BTK (Bruton tyrosine kinase)
- CSK (C-terminal Src kinase)
- DDR1 (discoidin domain receptor tyrosine kinase 1)
- EGFR (epidermal growth factor receptor)
- ERBB2 (erb-b2 receptor tyrosine kinase 2)
- ERBB3 (erb-b2 receptor tyrosine kinase 3)
- ERBB4 (erb-b2 receptor tyrosine kinase 4)
- FGFR1 (fibroblast growth factor receptor 1)
- FGFR2 (fibroblast growth factor receptor 2)
- FGFR3 (fibroblast growth factor receptor 3)
- FGFR4 (fibroblast growth factor receptor 4)
- FLT1 (fms related receptor tyrosine kinase 1)
- FLT3 (fms related receptor tyrosine kinase 3)
- FLT4 (fms related receptor tyrosine kinase 4)
- FRK (fyn related Src family tyrosine kinase)
- HCK (HCK proto-oncogene, Src family tyrosine kinase)
- IGF1R (insulin like growth factor 1 receptor)
- INSRR (insulin receptor related receptor)
- ITK (IL2 inducible T cell kinase)
- JAK2 (Janus kinase 2)
- KDR (kinase insert domain receptor)
- LTK (leukocyte receptor tyrosine kinase)
- MATK (megakaryocyte-associated tyrosine kinase)
- NTRK1 (neurotrophic receptor tyrosine kinase 1)
- NTRK2 (neurotrophic receptor tyrosine kinase 2)
- NTRK3 (neurotrophic receptor tyrosine kinase 3)
- PTK2 (protein tyrosine kinase 2)
- PTK2B (protein tyrosine kinase 2 beta)
- RYK (receptor like tyrosine kinase)
- TEC (tec protein tyrosine kinase)
- TXK (TXK tyrosine kinase)
- YES1 (YES proto-oncogene 1, Src family tyrosine kinase)
- ZAP70 (zeta chain of T cell receptor associated protein kinase 70)
